# 5'-flap endonuclease activity

Organism: Mus musculus
Source: Gene Ontology annotations
Aspect: molecular function
Evidence codes: IBA biological aspect of ancestor; IDA direct assay; IEA electronic annotation; ISO sequence orthology; ISS sequence or structural similarity

Catalysis of the cleavage of a 5' flap structure in DNA, but not other DNA structures; processes the 5' ends of Okazaki fragments in lagging strand DNA synthesis.

Genes annotated directly (7):
- Fan1 (FANCD2/FANCI-associated nuclease 1): enables, ISS; IBA; IEA; ISO
- Fen1 (flap structure specific endonuclease 1): enables, IBA; IEA; ISO
- Slx1b (structure-specific endonuclease subunit SLX1B): enables, IEA; IBA; ISO
- Exo1 (exonuclease 1): enables, IBA
- Mgme1 (mitochondrial genome maintenance exonuclease 1): enables, IBA; ISO
- Gen1 (GEN1, Holliday junction 5' flap endonuclease): enables, ISS; IBA; IEA; ISO
- Dna2 (DNA replication helicase/nuclease 2): enables, IDA (part of mitotic telomere maintenance via semi-conservative replication) PMID:23604072; ISS; IBA; IEA; 1 more

Identifier: GO:0017108
Synonyms: 5' flap endonuclease activity
Parent terms: is a DNA endonuclease activity, producing 5'-phosphomonoesters; is a flap endonuclease activity
